Set: RAB7L1
Species: Homo sapiens
Database: Enrichr library BioPlex 2017
Set type: proteins that physically interact with the named protein or belong to its complex
Resource: http://bioplex.hms.harvard.edu/

Genes (10):
ARL8B, ATP7A, CHM, CHML, CNOT6L, ITPR1, ITPR2, ITPR3, RABGGTA, STRIP1
